Cell type: Müller glial cell, Cerebral organoid
Species: Homo sapiens
Database: CellMarker 2.0
Papers: Glial cell diversity and methamphetamine-induced neuroinflammation in human cerebral organoids. Molecular psychiatry 2020 (PMID 32051547)
Tissue: Cerebral organoid
Condition: normal

Marker genes (2):
- SOX9 (SRY-box transcription factor 9): experiment (PMID 32051547)
- DKK3 (dickkopf Wnt signaling pathway inhibitor 3): experiment (PMID 32051547)
